# LINC00887

Organism: Homo sapiens
Source: Enrichr library lncHUB lncRNA Co-Expression
Set type: genes whose expression correlates most with the named gene across public RNA-seq samples
Resource: https://amp.pharm.mssm.edu/lnchub/

Genes (100):
SLC22A5, ANKRD33B, TRABD2B, CLEC18C, SEC14L6, FBXO16, COL23A1, NRIP2, FLT4, KDR, PHKA2, ENPEP, LDB2, SLC37A4, PFKP, EXOC3L2, ALPK2, ANXA4, FAM13A, GRB10, CES3, GLRX, NNMT, MYOCOS, DAB2,
DIPK2B, CLEC18A, QRFPR, PNCK, ENPP2, FLT1, SLC15A4, ANGPTL4, NRP1, GPR4, BNIP3, SLC3A1, SYNPO, EGLN3, GAL3ST1, TMEM37, KSR1, ZNF395, UBA5, SLC17A4, PLIN2, SMPDL3A, SLC6A13, TAL2, ADGRL4,
POFUT4, INSIG2, HILPDA, KRABD3, FBXO17, SLC17A3, CDK18, SH3BP2, ADSS1, PLEKHA1, SLC28A1, SEMA5B, CNDP2, APOLD1, GALNT14, TLR3, HSF4, EPB41L4A, CD70, INSR, OR2A4, PECAM1, TNIP1, SLC6A3, FAM153A,
DLL4, TCN2, TMCC1, ENPP3, HPCAL1, VCAM1, PLVAP, NOTCH4, TM4SF18, CLEC18B, AGBL3, ADM, ACAD11, ESM1, TMEM140, COXFA4L2, ANGPT2, SLC2A5, NPHP3-ACAD11, EDN1, ABLIM3, ASPA, CES4A, NOL3, SPAG4
